Phenotype: increased mortality
Species: Drosophila melanogaster
Database: FlyBase phenotype annotations (phenotypic class, or the anatomical structure affected)
Description: A phenotype that is an increase in the rate of death in a population at any stage of life (during development or adulthood), over the rate seen in a wild type control population.
Identifier: FBcv:0002004
Parent terms: is a phenotype
Child terms with annotated genes: short lived (496); increased mortality during development (8206)
Aspect: phenotypic class
Further genes annotated only to more specific terms: 8392

Genes whose perturbation gives this phenotype (90):
- Acbp6 (Acyl-CoA binding protein 6): Acbp6<Δ1> (adult stage, conditional) PMID:37989752
- acs (arcus): acs<KO> (conditional) PMID:37636057
- Asciz (ASCIZ zinc finger protein): Asciz<EP3709> (adult stage) PMID:27861562
- asRNA:CR11538 (antisense RNA:CR11538): asRNA:CR11538<UAS.cZa> (adult stage, conditional) PMID:34576280
- Atg1 (Autophagy-related 1): Atg1<Δ3D> (larval stage, conditional) PMID:34793268
- Atg3 (Autophagy-related 3): Atg3<10> (larval stage, conditional) PMID:34793268
- AttD (Attacin-D): AttD<SK1> PMID:32631949
- BaraA2 (Baramicin A2): BaraA2<KO1> (conditional) PMID:36917667
- Bbd (Bombardier): Bbd<Δ> (adult stage) PMID:31998316
- casp (caspar): casp<K551R> (adult stage, conditional) PMID:32760885
- CG12744 (uncharacterized protein): CG12744<GE13306> (conditional) PMID:29074370
- CG16717 (uncharacterized protein): Mpped<KO> (conditional) PMID:37733787
- CG17807 (uncharacterized protein): Alkbh8<1-IC> PMID:39495910
- CG17985 (uncharacterized protein): ima<Δ> (conditional) PMID:37116706
- CG18278 (uncharacterized protein): Gns<KO2> (conditional) PMID:36917667
- CG33143 (uncharacterized protein): Idit<B6> (calorie restriction conditional) PMID:37722048
- CG3740 (uncharacterized protein): CG3740<CRISPR> (nutrition conditional) PMID:38335241
- CG43775 (uncharacterized protein): CG43775<MB08418> (conditional) PMID:37796127
- CG5056 (uncharacterized protein): Oser1<DP00970> PMID:39164296
- CG7857 (uncharacterized protein): Otud6<C183A> (adult stage) PMID:39127721; Otud6<C183R> (adult stage, recessive) PMID:39127721
- chk (chaski): chk<MB04207> PMID:35177854
- Cndp2 (Cytosolic non-specific dipeptidase 2): Cndp2<LL07964> (adult stage) PMID:32522930; Cndp2<Δ35bp> (adult stage) PMID:32522930
- Cpes (Ceramide phosphoethanolamine synthase): Cpes<1> (adult stage, conditional) PMID:36713590
- Cyp4g1 (Cytochrome P450 4g1): Cyp4g1<Δ4> (male) PMID:38008364; Cyp4g1<Δ32> (male) PMID:38008364
- Dif (Dorsal-related immunity factor): Dif<ΔA> (adult stage, conditional) PMID:35273084; Dif<nmc> (conditional) PMID:34330981
- Dna2 (DNA replication helicase/nuclease 2): Dna2<D2> (chemical conditional) PMID:35205357; Dna2<D1> (chemical conditional) PMID:35205357
- DptA (Diptericin A): DptA<S69R> (conditional) PMID:37471548; DptA<Δ822> (conditional) PMID:37471548
- DptB (Diptericin B): DptB<A3> (conditional) PMID:37471548; DptB<KO> (conditional) PMID:37471548
- Dso1 (Daisho1): Dso1<Δ> (conditional) PMID:32038657
- Dso2 (Daisho2): Dso2<FLAG> (conditional) PMID:32038657; Dso2<Δ> (conditional) PMID:32038657
- Eaat2 (Excitatory amino acid transporter 2): Eaat2<CR00503-TG4.2> PMID:36948206
- egg (eggless): egg<1473> (P-stage) PMID:24485852
- Elovl7 (ELOVL fatty acid elongase 7): Elovl7<GD16713> PMID:29739804
- fh (frataxin): fh<GAAs> PMID:38750879
- G9a (G9a): G9a<DD2> (adult stage, conditional) PMID:28791163
- Gart (GART trifunctional enzyme): Gart<2A-GAL4> (conditional) PMID:37531254
- GNBP-like3 (GNBP-like 3): GNBP-like3<Δ2> PMID:38175756; GNBP-like3<Δ1> PMID:38175756
- GNBP3 (Gram-negative bacteria binding protein 3): GNBP3<hades> PMID:38175756; GNBP3<Δ> PMID:38175756
- Gyc76C (Guanylyl cyclase at 76C): Gyc76C<KG03723> (adult stage, conditional) PMID:32063902; Gyc76C<KG03723> (adult stage, conditional) PMID:34988396
- Hip14 (Huntingtin-interacting protein 14): Hip14<EY09853> (conditional) PMID:37343788
- hop (hopscotch): hop<T42> PMID:9032284; hop<3> (conditional) PMID:31722209
- Hsf (Heat shock factor): Hsf<4> (adult stage) PMID:30765784
- Ilp7 (Insulin-like peptide 7): Ilp7<1> (conditional) PMID:31722209
- IM18 (Immune induced molecule 18): Pai<ΔSFHI> PMID:40925565; Pai<Δ370> PMID:40925565; Pai<Δ41> PMID:40925565
- imd (immune deficiency): imd<1> (adult stage, conditional) PMID:34988396; imd<shadok> (conditional) PMID:32038657
- Ir25a (Ionotropic receptor 25a): Ir25a<2> (chemical conditional) PMID:38278077
- Ir51b (Ionotropic receptor 51b): Ir51b<c00387> (chemical conditional) PMID:38278077
- Ir76b (Ionotropic receptor 76b): Ir76b<1> (chemical conditional) PMID:38278077
- Ir7g (Ionotropic receptor 7g): Ir7g<MI06687> (chemical conditional) PMID:38278077
- Ir94f (Ionotropic receptor 94f): Ir94f<MI00928> (chemical conditional) PMID:38278077
- lncRNA:flam (flamenco): piRNA:flam<1> (pharate adult stage) PMID:27558137
- lncRNA:Vinr (VSR interacting RNA): lncRNA:Vinr<KO> PMID:31917956
- mat (materazzi): mat<SK1> (conditional) PMID:32075729
- mir-bft (bereft): mir-bft<Δ263a> (adult stage, conditional) PMID:28017617
- mod(mdg4) (modifier of mdg4): mod(mdg4)<GS23019> (adult stage) PMID:26715665
- modSP (modular serine protease): modSP<1> (larval stage, conditional) PMID:34988396
- mre11 (meiotic recombination 11): mre11<R569A> (conditional) PMID:29695495; mre11<R565A> (conditional) PMID:29695495; mre11<R563A> (conditional) PMID:29695495; 2 more
- Myd88 (Myd88): Myd88<KG03447> PMID:38175756; Myd88<unspecified> (conditional) PMID:36917667; Myd88<kra-1> (conditional) PMID:32038657
- Nazo (nazo): Nazo<KO> (nutrition conditional) PMID:38335241
- ntc (nutcracker): ntc<ms771> (chemical conditional) PMID:37535686
- p38b (p38b MAP kinase): p38b<156A> (conditional) PMID:32075729
- p53 (p53): p53<5A-1-4> (adult stage, conditional) PMID:29231806
- per (period): per<01> PMID:39268728
- PGRP-LC (Peptidoglycan recognition protein LC): PGRP-LC<ΔE> (adult stage, conditional) PMID:27548432; PGRP-LC<1> (adult stage, conditional) PMID:27548432
- PGRP-SD (Peptidoglycan recognition protein SD): PGRP-SD<sk1> (adult stage) PMID:30446385
- Pink1 (PTEN-induced putative kinase 1): Pink1<B9> (chemical conditional) PMID:25145627
- pn (prune): pn<1> (adult stage, chemical conditional) PMID:30881291; pn<Δ> (adult stage, chemical conditional) PMID:30881291
- PolZ1 (DNA polymerase zeta subunit 1): PolZ1<3B> (chemical conditional) PMID:39074150
- psh (persephone): psh<1> (larval stage, conditional) PMID:34988396
- Ras85D (Ras oncogene at 85D): Ras85D<EY00505> (adult stage, conditional) PMID:32063902
- Rassf (Ras association family member): Rassf<35> (conditional) PMID:35905720; Rassf<A531> (conditional) PMID:35905720
- Rel (Relish): Rel<E20> PMID:40925565; Rel<E20> (conditional) PMID:32188787; Rel<E20> (conditional) PMID:35905720; 5 more
- Ret (Ret oncogene): Ret<LM1> (larval stage) PMID:29361562; Ret<LM2> (larval stage) PMID:29361562; Ret<LM3> (larval stage) PMID:29361562
- Rev1 (DNA polymerase Rev1): Rev1<ΔCTD> (chemical conditional) PMID:39074150; Rev1<Δ> (recessive, conditional) PMID:39074150
- RpS7 (Ribosomal protein S7): RpS7<K2R> (adult stage) PMID:39127721
- Sarm (Sterile alpha and Armadillo motif): Sarm<EY04273> (conditional) PMID:27960110
- SCOT (Succinyl-CoA:3-ketoacid CoA transferase): Scot<EY19281> (conditional) PMID:39824470
- Sgp (Sgroppino): Sgp<EY06744> (adult stage, conditional) PMID:30765784
- Sirt6 (Sirtuin 6): Sirt6<bck-L1> (calorie restriction conditional) PMID:35233942; Sirt6<bck-L2> (calorie restriction conditional) PMID:35233942
- spz (spatzle): spz<4> (conditional) PMID:32188787; spz<4> (adult stage, conditional) PMID:32063902; spz<4> (adult stage, conditional) PMID:34988396
- Sting (sting): Sting<Rxn> (conditional) PMID:34261127
- Tak1 (TGF-beta activated kinase 1): Tak1<2> PMID:35905720; Tak1<2527> (conditional) PMID:31722209
- Tango2 (Transport and Golgi organization 2): Tango2<G517> (adult stage) PMID:36502486
- Traf-like (TNF-receptor-associated factor-like): Traf-like<Δ> (adult stage, conditional) PMID:29503179
- Trap1 (Trap1): Trap1<Δ4> (adult stage, semidominant) PMID:34769067
- Tsf1 (Transferrin 1): Tsf1<JP94> (conditional) PMID:32188787
- tty (tweety): tty<MI12269> PMID:37870193
- tud (tudor): tud<1> (conditional) PMID:36984780
- Ucp4A (Uncoupling protein 4A): Ucp4A<DL> (chemical conditional) PMID:25145627
- zfh1 (Zn finger homeodomain 1): zfh1<circ.KO> PMID:39158293
